Relations of Homo sapiens CRHBP in MSigDB transcription factor motif sets, through Pathway Commons

CRHBP has its expression controlled by CREB1; REPIN1.